PRKCG.PKCG (protein kinase C gamma)
Homo sapiens, PTMsigDB

Category: kinase substrate sites from in vitro kinase-to-phosphosite screens

Substrates and sites (12):
- NELFE (negative elongation factor complex member E): S131
- HNRNPK (heterogeneous nuclear ribonucleoprotein K): S396
- PLA2G4A (phospholipase A2 group IVA): S724
- RPL5 (ribosomal protein L5): T177
- RPS3 (ribosomal protein S3): S104
- RPS28 (ribosomal protein S28): S4; S41
- SFPQ (splicing factor proline and glutamine rich): S283
- PRKCG (protein kinase C gamma): S330; T514; T518; T674
- RPS18 (ribosomal protein S18): S96
- NUSAP1 (nucleolar and spindle associated protein 1): S347
- PGM2L1 (phosphoglucomutase 2 like 1): T173
- ACTB (actin beta): S365
